Organism: Homo sapiens
Source: Gene Ontology annotations
Aspect: biological process
Evidence codes: IBA biological aspect of ancestor; IEA electronic annotation; ISS sequence or structural similarity

Genes annotated directly (3):
- NBN (nibrin): involved in, IEA
- NFKBIZ (NFKB inhibitor zeta): involved in, IEA
- SANBR (SANT and BTB domain regulator of CSR): involved in, ISS; IBA; IEA

Genes annotated directly: involved in, ISS; IEA (6):
EXOSC3 EXOSC6 BATF PCYT1A RNF8 CD40LG

Genes annotated directly: involved in, ISS (4):
- RNF168 (ring finger protein 168)
- MSH2 (mutS homolog 2)
- LIG4 (DNA ligase 4)
- MSH6 (mutS homolog 6)

Further genes annotated to more specific terms (2):
- CCR6 (C-C motif chemokine receptor 6)
- HSPD1 (heat shock protein family D (Hsp60) member 1)

GO term: isotype switching
The switching of activated B cells from IgM biosynthesis to biosynthesis of other isotypes of immunoglobulin, accomplished through a recombination process involving an intrachromosomal deletion involving switch regions that reside 5' of each constant region gene segment in the immunoglobulin heavy chain locus.
Identifier: GO:0045190
Synonyms: class switch recombination; class switching; isotype switch recombination
Parent terms: is a somatic recombination of immunoglobulin genes involved in immune response; is a B cell activation involved in immune response
Child terms with annotated genes: isotype switching to IgA isotypes (1); isotype switching to IgG isotypes (1)
